Structure: trunk sclerotome
Species: Mus musculus
Database: Alliance of Genome Resources curated wild-type expression
Identifier: EMAPA:31144
Parent terms: is a sclerotome; part of trunk somite
Child terms with annotated genes: somite 05 sclerotome (1); somite 10 sclerotome (1); somite 11 sclerotome (1)
Aspect: anatomical structure

Genes expressed here (64):
- Zfp24 (zinc finger protein 24): (TS17, RNA in situ) PMID:18096443
- Tgfb2 (transforming growth factor, beta 2): (TS18, RNA in situ) PMID:1707784
- Tle3 (transducin-like enhancer of split 3): (TS17, RNA in situ) PMID:8645603
- Yaf2 (YY1 associated factor 2): (TS16, RNA in situ) PMID:14557078
- Tbx18 (T-box18): (TS17, RNA in situ) PMID:11118889; (TS15, RNA in situ) PMID:11118889
- Pdgfra (platelet derived growth factor receptor, alpha polypeptide): (TS15, RNA in situ) PMID:9142500; (TS16, RNA in situ) PMID:1322269; 1 more
- Flrt2 (fibronectin leucine rich transmembrane protein 2): (TS17, RNA in situ) PMID:16872596
- Extl1 (exostosin-like glycosyltransferase 1): (TS19, RNA in situ) PMID:10878610
- Gal (galanin and GMAP prepropeptide): (TS18, immunohistochemistry) PMID:19263439
- Jun (Jun proto-oncogene, AP-1 transcription factor subunit): (TS14, RNA in situ) PMID:12798298
- Pdgfc (platelet-derived growth factor, C polypeptide): (TS19, immunohistochemistry) PMID:11744381
- Mycn (Mycn proto-oncogene, bHLH transcription factor): (TS15, immunohistochemistry); (TS15, RNA in situ)
- Ror2 (receptor tyrosine kinase-like orphan receptor 2): (TS17, RNA in situ) PMID:11429290
- Ror1 (receptor tyrosine kinase-like orphan receptor 1): (TS17, RNA in situ) PMID:11429290
- Sema6a (sema domain, transmembrane domain (TM), and cytoplasmic domain, (semaphorin) 6A): (TS19, RNA in situ) PMID:9204478
- Sox9 (SRY (sex determining region Y)-box 9): (TS17, RNA in situ) PMID:7704017; (TS17, RNA in situ) PMID:10572046; 1 more
- Crabp2 (cellular retinoic acid binding protein II): (TS17, RNA in situ) PMID:1333403
- Col2a1 (collagen, type II, alpha 1): (TS17, RNA in situ) PMID:1879363; (TS17, RNA in situ) PMID:10556064; 3 more
- Gli1 (GLI-Kruppel family member GLI1): (TS17, RNA in situ) PMID:10395791
- B3gnt5 (UDP-GlcNAc:betaGal beta-1,3-N-acetylglucosaminyltransferase 5): (TS18, RNA in situ) PMID:11384981
- Dact1 (dishevelled-binding antagonist of beta-catenin 1): (TS17, RNA in situ) PMID:16881060
- Tbx1 (T-box 1): (TS15, RNA in situ) PMID:8853987
- Bmper (BMP-binding endothelial regulator): (TS17, RNA in situ) PMID:14516682
- Hipk2 (homeodomain interacting protein kinase 2): (TS15, RNA in situ) PMID:16537918
- Nck2 (non-catalytic region of tyrosine kinase adaptor protein 2): (TS17, knock-in reporter) PMID:12808099
- Sned1 (sushi, nidogen and EGF-like domains 1): (TS17, RNA in situ) PMID:15162516
- Snai1 (snail family zinc finger 1): (TS15, RNA in situ) PMID:1295727
- Emilin1 (elastin microfibril interfacer 1): (TS19, RNA in situ) PMID:12475644
- Ran (RAN, member RAS oncogene family): (TS19, RNA in situ) PMID:11900983
- Itga5 (integrin alpha 5 (fibronectin receptor alpha)): (TS15, immunohistochemistry) PMID:9334279
- Lrrtm4 (leucine rich repeat transmembrane neuronal 4): (TS17, RNA in situ) PMID:16860615; (TS18, RNA in situ) PMID:16860615
- Hoxa5 (homeobox A5): (TS18, RNA in situ) PMID:2891502
- Nck1 (non-catalytic region of tyrosine kinase adaptor protein 1): (TS17, knock-in reporter) PMID:12808099
- Ptch1 (patched 1): (TS15, RNA in situ) PMID:8595881; (TS17, RNA in situ) PMID:10395791
- Meox1 (mesenchyme homeobox 1): (TS15, RNA in situ) PMID:1363541; (TS15, RNA in situ) PMID:9739106; 2 more
- Sema3a (sema domain, immunoglobulin domain (Ig), short basic domain, secreted, (semaphorin) 3A): (TS16, RNA in situ) PMID:8817451; (TS17, RNA in situ) PMID:8817451; 1 more
- Bcor (BCL6 interacting corepressor): (TS19, RNA in situ) PMID:17344103
- Pax1 (paired box 1): (TS16, RNA in situ) PMID:7607069; (TS16, RNA in situ) PMID:9256352; 18 more
- Dnm3os (dynamin 3, opposite strand): (TS17, RNA in situ) PMID:15885504
- Sfrp2 (secreted frizzled-related protein 2): (TS15, RNA in situ) PMID:10654605
- Foxc2 (forkhead box C2): (TS19, RNA in situ) PMID:10364424; (TS17, RNA in situ) PMID:10364424; 2 more
- Nkx3-2 (NK3 homeobox 2): (TS15, RNA in situ) PMID:9256352; (TS16, RNA in situ) PMID:9256352
- Efnb2 (ephrin B2): (TS14, RNA in situ) PMID:12217323
- Vegfd (vascular endothelial growth factor D): (TS17, RNA in situ) PMID:9622638
- Etv5 (ets variant 5): (TS15, RNA in situ) PMID:11578874
- Foxf1 (forkhead box F1): (TS18, RNA in situ) PMID:11124112; (TS19, RNA in situ) PMID:11124112; 2 more
- Tnc (tenascin C): (TS19, RNA in situ) PMID:10208749
- Amer3 (APC membrane recruitment 3): (TS15, RNA in situ) PMID:20503382
- Pkd1 (polycystin 1, transient receptor potential channel interacting): (TS15, RNA in situ) PMID:10213389
- Uncx (UNC homeobox): (TS15, RNA in situ) PMID:10879540; (TS17, RNA in situ) PMID:10556064
- Cfdp1 (craniofacial development protein 1): (TS16, immunohistochemistry) PMID:10415329
- Mest (mesoderm specific transcript): (TS15, RNA in situ) PMID:12781685
- Pax9 (paired box 9): (TS15, RNA in situ) PMID:10364424; (TS15, RNA in situ) PMID:10804169
- Sema3e (sema domain, immunoglobulin domain (Ig), short basic domain, secreted, (semaphorin) 3E): (TS18, RNA in situ) PMID:10401979
- Tcf15 (transcription factor 15): (TS19, RNA in situ) PMID:10208749
- Foxc1 (forkhead box C1): (TS15, RNA in situ) PMID:10364424
- Tmsb10 (thymosin beta 10): (TS15, RNA in situ) PMID:8925915
- Meox2 (mesenchyme homeobox 2): (TS15, RNA in situ) PMID:1363541; (TS19, immunohistochemistry) PMID:9032023
- Crabp1 (cellular retinoic acid binding protein I): (TS15, immunohistochemistry) PMID:2170099
- Sema5a (sema domain, seven thrombospondin repeats (type 1 and type 1-like), transmembrane domain (TM) and short cytoplasmic domain, (semaphorin) 5A): (TS17, RNA in situ) PMID:8817451; (TS16, RNA in situ) PMID:8817451; 1 more
- Prdm6 (PR domain containing 6): (TS19, RNA in situ) PMID:19050759
- Twist1 (twist basic helix-loop-helix transcription factor 1): (TS15, RNA in situ) PMID:1840517; (TS17, RNA in situ) PMID:7958419
- Cited1 (Cbp/p300-interacting transactivator with Glu/Asp-rich carboxy-terminal domain 1): (TS15, RNA in situ) PMID:9533950; (TS17, RNA in situ) PMID:9533950
- Aplnr (apelin receptor): (TS15, RNA in situ) PMID:10473142

Further genes annotated to more specific terms (2):
Myf5, Bmp5
